Organism: Homo sapiens
Source: Blood transcription modules (Li and others, 2014)

Genes (15):
- CXCL13 (C-X-C motif chemokine ligand 13)
- CXCL9 (C-X-C motif chemokine ligand 9)
- CCL5 (C-C motif chemokine ligand 5)
- CCL4 (C-C motif chemokine ligand 4)
- CXCL5 (C-X-C motif chemokine ligand 5)
- CCR5 (C-C motif chemokine receptor 5)
- XCL1 (X-C motif chemokine ligand 1)
- CCL20 (C-C motif chemokine ligand 20)
- ANXA1 (annexin A1)
- CXCL11 (C-X-C motif chemokine ligand 11)
- CXCL10 (C-X-C motif chemokine ligand 10)
- CCR1 (C-C motif chemokine receptor 1)
- CCL7 (C-C motif chemokine ligand 7)
- CXCL6 (C-X-C motif chemokine ligand 6)
- CCL2 (C-C motif chemokine ligand 2)

Module: chemokine cluster (II) (M27.1)
